NONHSAG045054
Homo sapiens, miEAA, NPInter mature

microRNAs (4):
hsa-miR-184, hsa-miR-27b-3p, hsa-miR-342-3p, hsa-miR-744-3p
